# COG complex

Organism: Homo sapiens
Source: Gene Ontology annotations
Aspect: cellular component
Evidence codes: IBA biological aspect of ancestor; IDA direct assay; IEA electronic annotation; IMP mutant phenotype; NAS non-traceable author statement

A multisubunit tethering complex of the CATCHR family (complexes associated with tethering containing helical rods) that has a role in tethering vesicles to the Golgi prior to fusion. Composed of 8 subunits COG1-8.

Genes annotated directly (10):
- CDC42 (cell division cycle 42): part of, IMP PMID:16380373
- COG1 (component of oligomeric golgi complex 1): part of, NAS PMID:11980916; IDA PMID:15047703; NAS PMID:27066481; IEA
- COG2 (component of oligomeric golgi complex 2): part of, IDA PMID:15047703; NAS PMID:27066481; IMP PMID:7962052; IBA; 1 more
- COG3 (component of oligomeric golgi complex 3): part of, IDA PMID:11292827; IDA PMID:15047703; NAS PMID:27066481; IBA
- COG4 (component of oligomeric golgi complex 4): part of, IDA PMID:15047703; NAS PMID:27066481; IBA
- COG5 (component of oligomeric golgi complex 5): part of, IDA PMID:15047703; NAS PMID:27066481; NAS PMID:9792665; IEA; 1 more
- COG6 (component of oligomeric golgi complex 6): part of, IDA PMID:15047703; NAS PMID:27066481; IEA; IBA
- COG7 (component of oligomeric golgi complex 7): part of, IDA PMID:15047703; NAS PMID:27066481; IEA; IBA
- COG8 (component of oligomeric golgi complex 8): part of, NAS PMID:11703943; IDA PMID:15047703; NAS PMID:27066481; IEA; 1 more
- TMEM115 (transmembrane protein 115): colocalizes with, IDA PMID:24806965

Identifier: GO:0017119
Synonyms: conserved oligomeric Golgi complex; Golgi transport complex
Parent terms: is a vesicle tethering complex; part of Golgi apparatus
